# Incomplete Rostral Neuropore Closure MP:0000928

Organism: Mus musculus
Source: Enrichr library MGI Mammalian Phenotype Level 4 2024
Set type: genes associated with a phenotype
Resource: http://www.informatics.jax.org/

Genes (69):
- Adnp (activity-dependent neuroprotective protein)
- Alx1 (ALX homeobox 1)
- Amt (aminomethyltransferase)
- Por (cytochrome p450 oxidoreductase)
- Arhgap35 (Rho GTPase activating protein 35)
- Arhgef7 (Rho guanine nucleotide exchange factor)
- Arpc5 (actin related protein 2/3 complex, subunit 5)
- Axin1 (axin 1)
- Bmp2 (bone morphogenetic protein 2)
- Calr (calreticulin)
- Cc2d2a (coiled-coil and C2 domain containing 2A)
- Celsr1 (cadherin, EGF LAG seven-pass G-type receptor 1)
- Crebbp (CREB binding protein)
- Csk (c-src tyrosine kinase)
- Csnk2a1 (casein kinase 2, alpha 1 polypeptide)
- Dnmt3b (DNA methyltransferase 3B)
- Efna5 (ephrin A5)
- Elp1 (elongator complex protein 1)
- Emg1 (EMG1 N1-specific pseudouridine methyltransferase)
- Fdft1 (farnesyl diphosphate farnesyl transferase 1)
- Flrt3 (fibronectin leucine rich transmembrane protein 3)
- Folr1 (folate receptor alpha)
- Fzd3 (frizzled class receptor 3)
- Gatad2a (GATA zinc finger domain containing 2A)
- Gcm2 (glial cells missing homolog 2)
- Gldc (glycine decarboxylase)
- Gli3 (GLI-Kruppel family member GLI3)
- Grhl2 (grainyhead like transcription factor 2)
- Hes1 (hes family bHLH transcription factor 1)
- Hus1 (HUS1 checkpoint clamp component)
- Ift46 (intraflagellar transport 46)
- Ift57 (intraflagellar transport 57)
- Jarid2 (jumonji and AT-rich interaction domain containing 2)
- Kat2a (K(lysine) acetyltransferase 2A)
- Kdm2b (lysine (K)-specific demethylase 2B)
- Lama5 (laminin, alpha 5)
- Lmo4 (LIM domain only 4)
- Luzp1 (leucine zipper protein 1)
- Mks1 (MKS transition zone complex subunit 1)
- Mgat1 (mannoside acetylglucosaminyltransferase 1)
- Mttp (microsomal triglyceride transfer protein)
- Nog (noggin)
- Nr6a1 (nuclear receptor subfamily 6, group A, member 1)
- Ovol2 (ovo like zinc finger 2)
- Patz1 (POZ (BTB) and AT hook containing zinc finger 1)
- Pax2 (paired box 2)
- Pax3 (paired box 3)
- Pdgfra (platelet derived growth factor receptor, alpha polypeptide)
- Pip5k1c (phosphatidylinositol-4-phosphate 5-kinase, type 1 gamma)
- Plxnb2 (plexin B2)
- Ptch1 (patched 1)
- Rere (arginine glutamic acid dipeptide (RE) repeats)
- Rgma (repulsive guidance molecule family member A)
- Rpl38 (ribosomal protein L38)
- Rtel1 (regulator of telomere elongation helicase 1)
- Slc25a32 (solute carrier family 25, member 32)
- Smad5 (SMAD family member 5)
- Sp8 (trans-acting transcription factor 8)
- Tet1 (tet methylcytosine dioxygenase 1)
- Tfap2a (transcription factor AP-2, alpha)
- Tmem67 (transmembrane protein 67)
- Trim71 (tripartite motif-containing 71)
- Tsc2 (TSC complex subunit 2)
- Tulp3 (TUB like protein 3)
- Txn2 (thioredoxin 2)
- Unc5b (unc-5 netrin receptor B)
- Vcl (vinculin)
- Ybx1 (Y box protein 1)
- Zic2 (zinc finger protein of the cerebellum 2)
